Regulator: Crebbp (CREB binding protein)
Species: Mus musculus
Database: RegNetwork

Targets (132):
- Tcf7l2 (transcription factor 7 like 2, T cell specific, HMG box)
- Gapdh (glyceraldehyde-3-phosphate dehydrogenase)
- Cited2 (Cbp/p300-interacting transactivator, with Glu/Asp-rich carboxy-terminal domain, 2)
- Nos3 (nitric oxide synthase 3, endothelial cell)
- Hes1 (hes family bHLH transcription factor 1)
- Clock (clock circadian regulator)
- Hk2 (hexokinase 2)
- Cdkn1a (cyclin dependent kinase inhibitor 1A)
- Prkx (protein kinase, X-linked)
- Gak (cyclin G associated kinase)
- Myod1 (myogenic differentiation 1)
- Nppa (natriuretic peptide type A)
- Ptma (prothymosin alpha)
- Smad3 (SMAD family member 3)
- Hnf1b (HNF1 homeobox B)
- Zbtb17 (zinc finger and BTB domain containing 17)
- Kat2a (K(lysine) acetyltransferase 2A)
- Fasl (Fas ligand)
- Csk (c-src tyrosine kinase)
- Tcf7l1 (transcription factor 7 like 1 (T cell specific, HMG box))
- Sertad2 (SERTA domain containing 2)
- Trp53 (transformation related protein 53)
- Ctnnb1 (catenin beta 1)
- Creb1 (cAMP responsive element binding protein 1)
- Cited4 (Cbp/p300-interacting transactivator, with Glu/Asp-rich carboxy-terminal domain, 4)
- Nos2 (nitric oxide synthase 2, inducible)
- Creb3 (cAMP responsive element binding protein 3)
- Mitf (melanogenesis associated transcription factor)
- Tcf7 (transcription factor 7, T cell specific)
- Smad4 (SMAD family member 4)
- Creb3l4 (cAMP responsive element binding protein 3-like 4)
- Pfkl (phosphofructokinase, liver, B-type)
- Camk2d (calcium/calmodulin-dependent protein kinase II, delta)
- Ap1b1 (adaptor protein complex AP-1, beta 1 subunit)
- Rela (Rela proto-oncogene, NFKB subunit)
- Hkdc1 (hexokinase domain containing 1)
- Polr1b (polymerase (RNA) I polypeptide B)
- Vegfa (vascular endothelial growth factor A)
- Hk3 (hexokinase 3)
- Vegfb (vascular endothelial growth factor B)
- Angpt1 (angiopoietin 1)
- Prkacb (protein kinase, cAMP dependent, catalytic, beta)
- Creb3l2 (cAMP responsive element binding protein 3-like 2)
- Lef1 (lymphoid enhancer binding factor 1)
- Ldha (lactate dehydrogenase A)
- Eif2b1 (eukaryotic translation initiation factor 2B, subunit alpha)
- Stat2 (signal transducer and activator of transcription 2)
- Ifnar2 (interferon (alpha and beta) receptor 2)
- Flt1 (FMS-like tyrosine kinase 1)
- Cdkn1b (cyclin dependent kinase inhibitor 1B)
- Hmox1 (heme oxygenase 1)
- Cdkn2b (cyclin dependent kinase inhibitor 2B)
- Stat6 (signal transducer and activator of transcription 6)
- Atf2 (activating transcription factor 2)
- Sh3gl1 (SH3-domain GRB2-like 1)
- Trip10 (thyroid hormone receptor interactor 10)
- Cnot3 (CCR4-NOT transcription complex, subunit 3)
- Vegfd (vascular endothelial growth factor D)
- Nfe2 (nuclear factor, erythroid derived 2)
- Slc2a1 (solute carrier family 2 (facilitated glucose transporter), member 1)
- LOC100047997
- Stat5a (signal transducer and activator of transcription 5A)
- Camk2a (calcium/calmodulin-dependent protein kinase II alpha)
- Camk2b (calcium/calmodulin-dependent protein kinase II, beta)
- Pfkfb4 (6-phosphofructo-2-kinase/fructose-2,6-biphosphatase 4)
- Camk4 (calcium/calmodulin-dependent protein kinase IV)
- Mll2
- Creb3l3 (cAMP responsive element binding protein 3-like 3)
- Rbpj (recombination signal binding protein for immunoglobulin kappa J region)
- Myb (Myb proto-oncogene, transcription factor)
- Vegfc (vascular endothelial growth factor C)
- Aldoa (aldolase A, fructose-bisphosphate)
- Ets2 (Ets proto-oncogene 2, transcription factor)
- Serpine1 (serine (or cysteine) peptidase inhibitor, clade E, member 1)
- Creb5 (cAMP responsive element binding protein 5)
- Hk1 (hexokinase 1)
- Hif1a (hypoxia inducible factor 1, alpha subunit)
- Pfkfb2 (6-phosphofructo-2-kinase/fructose-2,6-biphosphatase 2)
- Pgk1 (phosphoglycerate kinase 1)
- Sertad1 (SERTA domain containing 1)
- H2ac25 (H2A clustered histone 25)
- Pfkfb1 (6-phosphofructo-2-kinase/fructose-2,6-biphosphatase 1)
- Spi1 (Spi-1 proto-oncogene)
- Tfrc (transferrin receptor)
- Ets1 (Ets proto-oncogene 1, transcription factor)
- Epo (erythropoietin)
- Timp1 (tissue inhibitor of metalloproteinase 1)
- Tek (TEK receptor tyrosine kinase)
- Epas1 (endothelial PAS domain protein 1)
- Hoxa9 (homeobox A9)
- Atf4 (activating transcription factor 4)
- Atf6b (activating transcription factor 6 beta)
- Prkaca (protein kinase, cAMP dependent, catalytic, alpha)
- Hdac10 (histone deacetylase 10)
- Bcl2 (B cell leukemia/lymphoma 2)
- Zfp592 (zinc finger protein 592)
- Trf (transferrin)
- Rbpjl (recombination signal binding protein for immunoglobulin kappa J region-like)
- Ltbr (lymphotoxin B receptor)
- Pfkfb3 (6-phosphofructo-2-kinase/fructose-2,6-biphosphatase 3)
- Angpt2 (angiopoietin 2)
- LOC100048117
- Prkcz (protein kinase C, zeta)
- LOC100042025
- Eno1b (enolase 1B, retrotransposed)
- Angpt4 (angiopoietin 4)
- Eno1 (enolase 1, alpha non-neuron)
- Stat3 (signal transducer and activator of transcription 3)
- Ncoa3 (nuclear receptor coactivator 3)
- Rxrg (retinoid X receptor gamma)
- Stat4 (signal transducer and activator of transcription 4)
- Cers2 (ceramide synthase 2)
- Tcf3 (transcription factor 3)
- Camk2g (calcium/calmodulin-dependent protein kinase II gamma)
- Smad2 (SMAD family member 2)
- Gtf2b (general transcription factor IIB)
- Pcmt1 (protein-L-isoaspartate (D-aspartate) O-methyltransferase 1)
- Sertad3 (SERTA domain containing 3)
- Egf (epidermal growth factor)
- Stat5b (signal transducer and activator of transcription 5B)
- Gpbp1 (GC-rich promoter binding protein 1)
- Lyn (Lyn proto-oncogene, Src family tyrosine kinase)
- Nfe2l2 (nuclear factor, erythroid derived 2, like 2)
- Edn1 (endothelin 1)
- Pgf (placental growth factor)
- Pdk1 (pyruvate dehydrogenase kinase, isoenzyme 1)
- Eno3 (enolase 3, beta muscle)
- Creb3l1 (cAMP responsive element binding protein 3-like 1)
- Jade1 (jade family PHD finger 1)
- Eno2 (enolase 2, gamma neuronal)
- Stat1 (signal transducer and activator of transcription 1)
- Kat2b (K(lysine) acetyltransferase 2B)
